positive regulation of cellular component organization
Gallus gallus, Gene Ontology annotations

Any process that activates or increases the frequency, rate or extent of a process involved in the formation, arrangement of constituent parts, or disassembly of cell structures, including the plasma membrane and any external encapsulating structures such as the cell wall and cell envelope.

Identifier: GO:0051130
Synonyms: positive regulation of cell organisation; up regulation of cell organization; up-regulation of cell organization; upregulation of cell organization
Parent terms: is a positive regulation of cellular process; is a regulation of cellular component organization
Regulates: positively regulates cellular component organization
Child terms with annotated genes: positive regulation of organelle organization (261); positive regulation of very-low-density lipoprotein particle remodeling (1); positive regulation of protein-containing complex assembly (100); positive regulation of cell projection organization (141); positive regulation of protein-containing complex disassembly (20); positive regulation of integrin biosynthetic process (3); positive regulation of endocytosis (55); positive regulation of synapse structural plasticity (1); positive regulation of syncytium formation by plasma membrane fusion (8); positive regulation of phospholipid translocation (3); positive regulation of synapse maturation (4); positive regulation of inclusion body assembly (1); positive regulation of cell-substrate junction organization (21); positive regulation of hyaluranon cable assembly (3); positive regulation of presynaptic membrane organization (1); positive regulation of synaptic vesicle membrane organization (11); positive regulation of cell junction assembly (46); positive regulation of supramolecular fiber organization (96); positive regulation of extracellular matrix organization (9); positive regulation of iron-sulfur cluster assembly (1); positive regulation of adherens junction organization (2); positive regulation of membrane tubulation (2); positive regulation of neuromuscular junction development (1); positive regulation of tight junction disassembly (2); positive regulation of membrane invagination (6); positive regulation of mitotic nuclear envelope disassembly (1); positive regulation of plasma membrane repair (1); positive regulation of blood microparticle formation (1)
Aspect: biological process
Further genes annotated only to more specific terms: 527
Evidence codes: IEA electronic annotation

Genes annotated directly: involved in, IEA (4):
- CDC42 (cell division cycle 42)
- PAFAH1B1 (platelet activating factor acetylhydrolase 1b regulatory subunit 1)
- P2RX7 (purinergic receptor P2X 7)
- HIP1R (huntingtin interacting protein 1 related)
